hereditary lymphedema ID
Xenopus laevis, Alliance of Genome Resources disease annotations

A hereditary lymphedema characterized by autosomal dominant inheritance that has material basis in mutation in the VEGFC gene on chromosome 4q34.

Identifier: DOID:0070209
Synonyms: LMPH1D; LYMPHATIC MALFORMATION 4
Parent terms: is a hereditary lymphedema; is a autosomal dominant disease
Evidence codes: IEA electronic annotation

Associated genes (2):
- vegfc.L (vascular endothelial growth factor C L homeolog): implicated via orthology, IEA based on VEGFC (Hsa)
- vegfc.S (vascular endothelial growth factor C S homeolog): implicated via orthology, IEA based on VEGFC (Hsa)
